Gene set: Microphthalmia mental deficiency
Species: Homo sapiens
Database: Enrichr library Rare Diseases AutoRIF ARCHS4 Predictions
Set type: genes associated with a disease
Resource: https://amp.pharm.mssm.edu/geneshot/

Genes (200):
NAV2, CSNK1E, CCDC14, ZNF618, COL4A5, PRRC2B, SHROOM3, SMO, MDK, ASPM, ADGRL2, AUTS2, TMEM97, OBSL1, PANK3, TRIM24, ADGRL1, PARP1, TEAD1, NXN, MID1, ANKRD17, KDM3B, CANX, CDC25A,
FGFR2, GTF3C4, TENM4, CBX2, AFDN, SH3PXD2B, HECTD4, SPAG9, WASF3, ACACA, KHDRBS1, FXR1, HACD3, YLPM1, CACHD1, SDK2, TEAD2, NEO1, KDM1A, RCOR2, SEMA6A, MAGI1, ARHGAP35, FGD1, GLI2,
KIF4A, CBX1, CNTFR, TRRAP, ADGRA3, TENM3, JPT2, ROBO1, IGF2BP1, CDK5RAP2, ILF3, NUCKS1, BCL9, CDON, IGF2BP2, QKI, DAG1, HUWE1, RAI14, ZNF423, CHD7, TNRC6A, POU3F3, YWHAE, TET1,
MTCL2, HERC2, ZNF462, AFF4, PTPRG, MYH10, CASK, ZFTA, PARD3, MTOR, CTBP2, ARVCF, EP300, EXOC6B, PTMS, NONO, CDC42BPB, SLC25A13, CLCN3, BRPF3, SFPQ, KLHL23, CECR2, EFS, USP22,
EP400, MEX3A, GTF2I, B4GALNT4, DCHS1, DYNC1H1, HNRNPU, EIF3A, SPIN1, PLEKHA8, WWC2, DROSHA, NINL, CAPRIN1, ARHGAP21, TICRR, IGSF3, SOX12, EIF4G3, LRRN1, NSD1, CBX5, RTL6, CKAP5, SALL2,
QSER1, MPDZ, NASP, VGLL4, LARP1, WDFY3, NCKAP1, COPG2, SETD5, DLG5, POGZ, KDM5B, IGF2BP3, FUBP3, SDK1, DLG3, LRP6, PTPRS, CHD4, TLE1, NT5DC2, VANGL2, AGAP1, TBC1D16, ZFYVE9,
SMARCC1, ZNF664, HCFC1, SALL1, CELSR3, NSD2, CTNND1, KIF21A, GLI3, EFNB2, CDH2, HIPK2, CAMSAP2, KIF1B, GOLM1, STOX2, WSCD1, CLASP1, BAZ1B, SMARCD1, PIK3C2A, KIAA1549, HNRNPA2B1, IPO7, UBAP2L,
MIB1, HNRNPA0, KCTD3, MARCKSL1, DOCK1, ZMYM3, SSRP1, HNRNPA1, ENAH, ZCCHC14, TUBB, PTPN13, RANBP2, AMOTL1, FGFR1, NLGN4X, GTF2IP4, GPC4, YES1, PRKDC, TJP1, ZNF704, NLGN2, SMAD5, NUP205
